Organism: Arabidopsis thaliana
Source: Gene Ontology annotations
Aspect: biological process
Evidence codes: IBA biological aspect of ancestor; IDA direct assay; IEA electronic annotation; IMP mutant phenotype

Genes annotated directly (5):
- INT1 (inositol transporter 1): acts upstream of or within, IMP PMID:18441213 | involved in, IEA
- INT2 (inositol transporter 2): acts upstream of or within, IDA PMID:20230529 | involved in, IBA
- INT3 (nositol transporter 3): involved in, IBA
- INT4 (inositol transporter 4): involved in, IBA
- PMT5 (polyol/monosaccharide transporter 5): involved in, IEA

GO term: myo-inositol transport
The directed movement of myo-inositol into, out of or within a cell, or between cells, by means of some agent such as a transporter or pore. Myo-inositol is 1,2,3,4,5/4,6-cyclohexanehexol, a growth factor for animals and microorganisms.
Identifier: GO:0015798
Synonyms: vitamin Bh transport
Parent terms: is a organic hydroxy compound transport
